MP_ABNORMAL_AXON_INITIAL_SEGMENT_MORPHOLOGY
Mus musculus, MSigDB 2026.2.Mm, Mammalian Phenotype Ontology

any structural anomaly of the short unmyelinated axon segment adjacent to the cell soma where voltage gated channels accumulate and axon potential initiation usually occurs

Exact source: MP:0010733

Members (6):
Mtcl1, Sptan1, Ank3, Map1a, Ecpas, Tmem106b
